G protein-coupled neurotransmitter receptor activity
Gallus gallus, Gene Ontology annotations

Combining with a neurotransmitter and transmitting the signal across the membrane by activating an associated G-protein; promotes the exchange of GDP for GTP on the alpha subunit of a heterotrimeric G-protein complex.

Identifier: GO:0099528
Synonyms: G-protein coupled neurotransmitter receptor activity
Parent terms: is a G protein-coupled receptor activity; is a neurotransmitter receptor activity
Child terms with annotated genes: G protein-coupled acetylcholine receptor activity (5); G protein-coupled glycine receptor activity (1)
Aspect: molecular function
Evidence codes: IBA biological aspect of ancestor; IEA electronic annotation

Genes annotated directly (5):
- KCTD12B (potassium channel tetramerization domain containing 12B): enables, IBA
- ADRB1 (adrenoceptor beta 1): enables, IEA
- GRM1 (glutamate metabotropic receptor 1): enables, IEA
- KCTD16 (potassium channel tetramerization domain containing 16): enables, IBA
- KCTD8 (potassium channel tetramerization domain containing 8): enables, IBA

Further genes annotated to more specific terms (6):
- CHRM2 (cholinergic receptor muscarinic 2)
- CHRM3 (cholinergic receptor muscarinic 3)
- CHRM4 (cholinergic receptor muscarinic 4)
- CHRM5 (cholinergic receptor muscarinic 5)
- GPR158 (G protein-coupled receptor 158)
- LOC427545 (histamine H3 receptor)
